microRNA set: Plp1
Species: Mus musculus
Database: miEAA, miRTarBase mature

microRNAs (4):
mmu-miR-26a-5p mmu-miR-362-5p mmu-miR-758-3p mmu-miR-7b-5p
